Set: Branchiooculofacial syndrome
Species: Homo sapiens
Database: Enrichr library Rare Diseases AutoRIF Gene Lists
Set type: genes associated with a disease
Resource: https://amp.pharm.mssm.edu/geneshot/

Genes (86):
ACR, SOX9, POLE, RHD, COL2A1, HNF1B, TEF, TFAP2A, GJB6, MYOG, LFNG, RET, CPD, STS, C3, PENK, OTX2, SOX2, EYA4, NKX3-2, PAX1, CLRN1, SHARPIN, SOBP, GJB2,
SIX6, PAX2, PAX9, SIX5, EYA2, CAST, SACS, PTPN11, EYA3, NCOA2, SLCO5A1, TFAP2C, BMP4, OTX1, TBX1, IRF6, JAG1, TBX18, CASP9, GDNF, INA, GLI1, SULF1, HOXB1, WNT9B,
PAX8, EYA1, INS, DACH1, OFD1, MICA, SIX4, LEF1, SIX1, CLPS, NDUFB9, PCNA, FBXW7, FGF3, PKP2, APAF1, GCM2, SLC26A4, COCH, CHAT, DSP, KCTD1, SALL1, SIX2, SHH,
NXF1, CDKN1B, RBCK1, CASP3, GALE, HOXA2, POU3F4, GLI3, ZMYM2, REN, NMS
